Organism: Homo sapiens
Source: DSigDB
Evidence: Therapeutic Target Database

Inhibitor (17):
ROCK1 RPS6KB1 MAPK12 MAPK8 MAPK1 SGK1 MAP2K1 CSNK2A1 AKT3 CHEK1 LCK MAPK14 MAPK11 AKT1 GSK3B AKT2 PRKCA

Compound: 4,5,6,7-tetrabromobenzotriazole
